Organism: Schizosaccharomyces pombe
Source: Gene Ontology annotations
Aspect: biological process
Evidence codes: IMP mutant phenotype

Shown not to apply (1):
- SPOM_SPAC977.17 (MIP superfamily protein): involved in, IMP PMID:40629316

GO term: water transport
The directed movement of water (H2O) into, out of or within a cell, or between cells, by means of some agent such as a transporter or pore.
Identifier: GO:0006833
Parent terms: is a fluid transport
